GO term: regulation of interleukin-4 production
Species: Macaca mulatta
Database: Gene Ontology annotations
Description: Any process that modulates the frequency, rate, or extent of interleukin-4 production.
Identifier: GO:0032673
Synonyms: regulation of IL-4 production
Parent terms: is a regulation of cytokine production
Regulates: regulates interleukin-4 production
Child terms with annotated genes: negative regulation of interleukin-4 production (3); positive regulation of interleukin-4 production (16)
Aspect: biological process
Evidence codes: ISS sequence or structural similarity

Genes annotated directly (1):
- drb1: involved in, ISS

Further genes annotated to more specific terms (19):
CD28 CD40LG CEBPB FCER1G FOXP3 HAVCR2 IL1RAP IL33 IRF4 LEF1 MAMU-E NLRP3 PRKCQ PRKCZ RARA SYK TNFSF4 ZFPM1 ZP3
